Compounds and their targets, Probes & Drugs
Organism: Homo sapiens

TETRAHYDROPIPERINE: MAOB (biochemical pActivity 5.71); TRPV1 (cellular pActivity 5.2)
PD180388: MAOB (biochemical pActivity 5.72); MAOA (biochemical pActivity 4.46)
PD183222: MAOB (biochemical pActivity 5.73); PKM (biochemical pActivity 4.75); MAOA (biochemical pActivity 6.24)
PD218107: MAOB (biochemical pActivity 5.78); MAOA (biochemical pActivity 5.49)
CHALCONE: MAOB (biochemical pActivity 5.85)
PD220513: MAOB (biochemical pActivity 5.85); ACHE (biochemical pActivity 4.55); ABCG2 (cellular pActivity 5.3)
BFC: MAOB (biochemical pActivity 5.86); AR (cellular pActivity 5.93)
PD187898: MAOB (biochemical pActivity 5.86); MAOA (biochemical pActivity 4.89)
METHYL PIPERATE: MAOB (biochemical pActivity 5.89); MAOA (biochemical pActivity 5.06)
LOFLUCARBAN: MAOB (biochemical pActivity 5.9)
LS-104: MAOB (biochemical pActivity 5.94); JAK2 (inhibitor; drug target)
PD178437: MAOB (biochemical pActivity 5.96)
BONDUCELLIN: MAOB (biochemical pActivity 5.97)
SAPPANCHALCONE: MAOB (biochemical pActivity 6.0)
PD186728: MAOB (biochemical pActivity 6.0); MAOA (biochemical pActivity 8.0)
CHEMBL3360732: MAOB (biochemical pActivity 6.07; cellular pActivity 8.68); MAOA (cellular pActivity 5.38)
PD178312: MAOB (biochemical pActivity 6.1); MAOA (biochemical pActivity 4.14)
PD186864: MAOB (biochemical pActivity 6.1); MAOA (biochemical pActivity 8.3)
PD186800: MAOB (biochemical pActivity 6.15); MAOA (biochemical pActivity 7.7)
PD187326: MAOB (biochemical pActivity 6.16); MAOA (biochemical pActivity 7.22)
WAY-301282: MAOB (biochemical pActivity 6.18)
PD183218: MAOB (biochemical pActivity 6.2); MAOA (biochemical pActivity 6.51)
PD218562: MAOB (biochemical pActivity 6.21); MAOA (biochemical pActivity 4.62)
PD179202: MAOB (biochemical pActivity 6.22)
MAO-B-IN-18: MAOB (biochemical pActivity 6.22)
(E)-5-(3-Fluorostyryl)isatin: MAOB (biochemical pActivity 6.22); MAOA (biochemical pActivity 5.66)
(E)-6-STYRYLISATIN: MAOB (biochemical pActivity 6.25; cellular pActivity 6.4); MAOA (biochemical pActivity 4.66; cellular pActivity 5.86)
PD179738: MAOB (biochemical pActivity 6.26; cellular pActivity 6.53); MAOA (biochemical pActivity 6.85; cellular pActivity 5.1)
PD231292: MAOB (biochemical pActivity 6.28; cellular pActivity 6.28)
MAO-B-IN-2: MAOB (biochemical pActivity 6.29); ACHE (biochemical pActivity 4.4)
PD218183: MAOB (biochemical pActivity 6.32)
PD177740: MAOB (biochemical pActivity 6.34); MAOA (biochemical pActivity 5.0)
PD033600: MAOB (biochemical pActivity 6.34); MAOA (biochemical pActivity 6.14)
PD217432: MAOB (biochemical pActivity 6.35); MAOA (biochemical pActivity 6.44)
PD216857: MAOB (biochemical pActivity 6.35); MAOA (biochemical pActivity 7.85)
(S)-N2-[4-(benzyloxy)benzyl]serinamide: MAOB (biochemical pActivity 6.39); MAOA (biochemical pActivity 4.05)
PD183217: MAOB (biochemical pActivity 6.41); MAOA (biochemical pActivity 7.2)
PD187185: MAOB (biochemical pActivity 6.47); MAOA (biochemical pActivity 4.43)
PD228385: MAOB (biochemical pActivity 6.49); MAOA (biochemical pActivity 5.45)
DESMETHYLSELEGILINE: MAOB (biochemical pActivity 6.5)
